Organism: Mus musculus
Source: Alliance of Genome Resources disease annotations
Evidence codes: IEA electronic annotation

Associated genes (1):
- Xrcc2 (X-ray repair complementing 2): implicated via orthology, IEA based on XRCC2 (Hsa)

Disease: Fanconi anemia complementation group U
A Fanconi anemia that has material basis in homozygous mutation in the XRCC2 gene on chromosome 7q36.
Identifier: DOID:0111085
Synonyms: Fanconi anemia of complementation group U; FANCU
Parent terms: is a autosomal recessive disease; is a Fanconi anemia
